Organism: Mus musculus
Source: Gene Ontology annotations
Aspect: biological process
Evidence codes: ISO sequence orthology

Genes annotated directly (1):
- Aldh1a1 (aldehyde dehydrogenase family 1, subfamily A1): involved in, ISO

Further genes annotated to more specific terms (8):
- Aldh1a7 (aldehyde dehydrogenase family 1, subfamily A7)
- Rdh9 (retinol dehydrogenase 9)
- Aldh1a2 (aldehyde dehydrogenase family 1, subfamily A2)
- Aldh1a3 (aldehyde dehydrogenase family 1, subfamily A3)
- Aldh8a1 (aldehyde dehydrogenase 8 family, member A1)
- Rdh16 (retinol dehydrogenase 16)
- Cyp1a1 (cytochrome P450, family 1, subfamily a, polypeptide 1)
- Dhrs9 (dehydrogenase/reductase 9)

GO term: 9-cis-retinoic acid metabolic process
The chemical reactions and pathways involving 9-cis-retinoic acid, a metabolically active vitamin A derivative.
Identifier: GO:0042905
Synonyms: 9-cis-retinoic acid metabolism
Parent terms: is a retinoic acid metabolic process
Child terms with annotated genes: 9-cis-retinoic acid biosynthetic process (9)
